# Trachoma

Organism: Homo sapiens
Source: Harmonizome dataset HuGE Navigator Gene-Phenotype Associations
Set type: phenotype
Association: gene-phenotype associations by automated GWAS curation
Measurement: genetic association by text-mining

A commensal bacterial infectious disease that results_in infection located_in eye, has_material_basis_in Chlamydia trachomatis (A, B, Ba and C serovars), which is transmitted_by contact with eye discharge from the infected person and transmitted_by congenital method. The infection causes eyelid to turn inward which makes eyelashes to scratch the cornea. (Human Disease Ontology, DOID_11265)

Genes (43):
NOS3, CSF2, CCR5, NOS2, KIR2DL2, HBB, LTC4S, IL4, C3, SELP, VDR, IL4R, LTA, HP, IL9, HLA-B, ADRB2, CD14, IL1A, CXCL12, SELE, HLA-C, MS4A2, HLA-DQB1, TGFB1,
CCL11, TNF, CXCL8, IL5RA, HLA-DRB1, SCGB1A1, CTLA4, MBL2, IL1B, CCR3, IL10, KIR2DL3, MMP9, ICAM1, TCF7, C5, IL6, IL13
